Organism: Homo sapiens
Source: LncTarD

Positively regulated targets (4):
- MIR100HG (mir-100-let-7a-2-mir-125b-1 cluster host gene): Osteosarcoma, transcriptional regulation, Hippo signaling pathway(-);cancer progression(+); PMID 30551532
- PSMB8-AS1 (PSMB8 antisense RNA 1): Malignant glioma, transcriptional regulation, cell proliferation(+); PMID 31812014
- SNHG7 (small nucleolar RNA host gene 7): Urinary bladder cancer, transcriptional regulation, cell growth(+);cell invasion(+);cell migration(+); PMID 32898531
- TRPM2-AS (TRPM2 antisense RNA): Gastric cancer, transcriptional regulation, cancer progression(+);cell metastasis(+); PMID 31104318

Regulator (lncRNA or gene): ELK1 (ETS transcription factor ELK1)
